Relations of Homo sapiens DGKB in MSigDB transcription factor motif sets, through Pathway Commons

DGKB has its expression controlled by CDC5L; CUX1; IRF1; JUN; LEF1; MEF2A.